Organism: Drosophila melanogaster
Source: FlyBase phenotype annotations (phenotypic class, or the anatomical structure affected)

Genes whose perturbation gives this phenotype (8):
- abd-A: abd-A<Uab-HH1> (ectopic) PMID:12397101
- egh (egghead): egh<5> PMID:4631596; egh<1> PMID:4631596
- exd (extradenticle): exd<1> PMID:7635057
- hth (homothorax): hth<C1> (male, somatic clone) PMID:10529430
- Pcl (Polycomblike): Pcl<1> PMID:6813190; Pcl<3> PMID:6813190
- Prosbeta6 (Proteasome beta6 subunit): Prosβ6<1.tSa> PMID:8415617
- sub (subito): sub<Dub> (heat sensitive) PMID:8005447
- trx (trithorax): trx<1> PMID:10224264; trx<3> PMID:10224264; trx<Z11> PMID:10224264; 3 more

Phenotype: abdominal tergite 3
Any abdominal tergite (FBbt:00004476) that is part of some abdominal segment 3 (FBbt:00000024).
Identifier: FBbt:00004792
Parent terms: is a abdominal tergite; part of adult abdominal segment 3
